# mycophenolic acid

Organism: Homo sapiens
Source: DSigDB
Evidence: text mining of abstracts

Genes named with it (38):
- ABCA1 (ATP binding cassette subfamily A member 1): PMID 22564631, 20637860, 22005457, 22005457, 20649565, 24134657
- ABCC2 (ATP binding cassette subfamily C member 2): PMID 24782687, 24782687, 22207766, 20147615, 21572388, 22765258
- ACE (angiotensin I converting enzyme): PMID 20093343, 21976740, 24803916, 22728291, 22492827, 23013949
- ACKR5 (atypical chemokine receptor 5): PMID 22558981, 24792322, 19578979, 19578979, 23319318, 23645010
- ALB (albumin): PMID 20201951, 20201951, 20814351, 20357699, 20592648, 23281843
- ATP4A (ATPase H+/K+ transporting subunit alpha): PMID 21256049, 20795786, 22811345, 24935300, 23745048
- AURKB (aurora kinase B): PMID 22111078, 21117362, 22932117, 20683390, 20864690, 20649565
- CASP3 (caspase 3): PMID 24256337, 22306777, 24734071, 23846223, 22111078, 22075530
- CD19 (CD19 molecule): PMID 20450974, 24445924, 24304103, 23745955, 21440734, 23601496
- CD4 (CD4 molecule): PMID 23281843, 22974923, 21669047, 21818055, 23454752, 24518158
- CD8A (CD8 subunit alpha): PMID 25095503, 24304103, 20644110, 21067467, 21440734, 23573283
- CDT1 (chromatin licensing and DNA replication factor 1): PMID 23908147, 23908147, 23908147, 22318725, 20431509, 21878834
- CYP2C8 (cytochrome P450 family 2 subfamily C member 8): PMID 22207766, 21189444, 20431509, 20431509, 24548980, 24550106
- EDN1 (endothelin 1): PMID 24280778, 24280778, 20138622, 20138622, 23037008
- GYPE (glycophorin E (MNS blood group)): PMID 21572388, 22210424, 21524190, 21524190, 22423584, 22765258
- HBB (hemoglobin subunit beta): PMID 23689615, 20720518, 21709602, 23813218, 24655222, 20659093
- HLP (hyperkeratosis lenticularis perstans): PMID 21349923, 21349923, 20683390, 22016125, 24548980, 24550106
- ICAM1 (intercellular adhesion molecule 1): PMID 20979910, 24806448, 24806448, 24134657, 24134657
- IL2 (interleukin 2): PMID 20677664, 21241803, 23799993, 23799993, 23555904, 23605485
- IL27 (interleukin 27): PMID 21818055, 24159421, 20375992, 20375992, 23645010, 21342445
- IL2RA (interleukin 2 receptor subunit alpha): PMID 21241803, 20595929, 24989293, 20091551, 21440734, 21342445
- IL2RB (interleukin 2 receptor subunit beta): PMID 23799993, 20595929, 22123748, 20091551, 24456049
- IL6 (interleukin 6): PMID 24280778, 24280778, 23605485, 24992357, 23990847, 23530502
- IMPDH1 (inosine monophosphate dehydrogenase 1): PMID 25105143, 20136638, 20431509, 20718729, 21142914, 23666569
- IMPDH2 (inosine monophosphate dehydrogenase 2): PMID 21873529, 22213147, 19770842, 25105143, 24269162, 22029192
- INS (insulin): PMID 20677664, 23555904, 20659093, 22249339, 20369473, 20978464
- MTG1 (mitochondrial ribosome associated GTPase 1): PMID 21616094, 23071437, 22027649, 21935470, 23976977, 22318725
- MTOR (mechanistic target of rapamycin kinase): PMID 21911134, 23135563, 23924935, 21434840, 23042206, 24685671
- NFKBIL1 (NFKB inhibitor like 1): PMID 24792322, 21142914, 21142914, 21142914, 20736080, 21524191
- NUP214 (nucleoporin 214): PMID 22118788, 22538450, 20677664, 24925208, 20216117, 24185585
- PGP (phosphoglycolate phosphatase): PMID 21984147, 20450974, 23213550, 20592645, 20733018
- RAPGEF5 (Rap guanine nucleotide exchange factor 5): PMID 21051751, 23121178, 20970604, 22257543, 20210680, 22490875
- REG3A (regenerating family member 3 alpha): PMID 21398490, 23142571, 20823538, 21979957, 20175815, 22508988
- RNASEH2A (ribonuclease H2 subunit A): PMID 23319318, 20302854, 20138622, 20138622, 24134657
- TNF (tumor necrosis factor): PMID 22963773, 20229137, 20334925, 23605485, 20592645, 24992357
- TP53 (tumor protein p53): PMID 24734071, 21943390, 22318725, 22391559, 20649565, 24349619
- UGT1A10 (UDP glucuronosyltransferase family 1 member A10): PMID 21524190, 21524190, 21524190, 22765258, 24792322, 23721685
- UGT2B7 (UDP glucuronosyltransferase family 2 member B7): PMID 20147615, 22765258, 20973683, 23052409, 21142914, 22275465
